locomotory behavior
Bos taurus, Gene Ontology annotations

The specific movement from place to place of an organism in response to external or internal stimuli. Locomotion of a whole organism in a manner dependent upon some combination of that organism's internal state and external conditions.

Identifier: GO:0007626
Synonyms: behavior via locomotion; locomotion in response to stimulus; locomotory behavioral response to stimulus; locomotory behaviour; locomotory behavioural response to stimulus
Parent terms: is a behavior
Child terms with annotated genes: adult locomotory behavior (18); locomotory exploration behavior (9); swimming behavior (3); locomotor rhythm (7); walking behavior (2)
Aspect: biological process
Evidence codes: IBA biological aspect of ancestor; IEA electronic annotation; ISS sequence or structural similarity

Genes annotated directly (5):
- GPR52 (G protein-coupled receptor 52): involved in, ISS
- OPRK1 (opioid receptor kappa 1): involved in, ISS
- PPP1R1B (protein phosphatase 1 regulatory inhibitor subunit 1B): involved in, IBA
- QRFP (pyroglutamylated RFamide peptide): involved in, IBA; ISS
- SOD1 (superoxide dismutase 1): involved in, ISS

Genes annotated directly: involved in, IEA (8):
- A0AAA9SBU1
- CNTN1 (contactin 1)
- DRD2 (dopamine receptor D2)
- GRM1 (glutamate metabotropic receptor 1)
- GRM6 (glutamate metabotropic receptor 6)
- SLC1A1 (solute carrier family 1 member 1)
- TMBIM4 (transmembrane BAX inhibitor motif containing 4)
- TUBA1A (tubulin, alpha 1a)

Further genes annotated to more specific terms (33):
- APOE (apolipoprotein E)
- ARRB2 (arrestin beta 2)
- ATP1A2 (ATPase Na+/K+ transporting subunit alpha 2)
- BLOC1S6 (biogenesis of lysosomal organelles complex 1 subunit 6)
- BTBD9 (BTB domain containing 9)
- CIART (circadian associated repressor of transcription)
- CRBN (cereblon)
- DLG4 (discs large MAGUK scaffold protein 4)
- DMRT1 (doublesex and mab-3 related transcription factor 1)
- DMRT2 (doublesex and mab-3 related transcription factor 2)
- DMRT3 (doublesex and mab-3 related transcription factor 3)
- DMRTA1 (DMRT like family A1)
- DMRTA2 (DMRT like family A2)
- DMRTB1 (DMRT like family B with proline rich C-terminal 1)
- DMRTC2 (DMRT like family C2)
- DRD4 (dopamine receptor D4)
- EGR1 (early growth response 1)
- EN1 (engrailed homeobox 1)
- ID2 (inhibitor of DNA binding 2)
- INPP5F (inositol polyphosphate-5-phosphatase F)
- KCNMA1 (potassium calcium-activated channel subfamily M alpha 1)
- LRRK2 (leucine rich repeat kinase 2)
- NCOA2 (nuclear receptor coactivator 2)
- NLGN2 (neuroligin 2)
- OTOP1 (otopetrin 1)
- PAFAH1B1 (platelet activating factor acetylhydrolase 1b regulatory subunit 1)
- PLN (phospholamban)
- PUM1 (pumilio RNA binding family member 1)
- SEZ6 (seizure related 6 homolog)
- SEZ6L (seizure related 6 homolog like)
- SEZ6L2 (seizure related 6 homolog like 2)
- SLC30A4 (solute carrier family 30 member 4)
- USP2 (ubiquitin specific peptidase 2)
